Organism: Homo sapiens
Source: Harmonizome dataset GeneRIF Biological Term Annotations
Set type: biological term
Association: gene-biological term associations from literature-supported statements describing functions of genes
Measurement: association by literature curation

Genes (16):
- AMBP (alpha-1-microglobulin/bikunin precursor)
- ARHGEF16 (Rho guanine nucleotide exchange factor 16)
- B2M (beta-2-microglobulin)
- CRK (CRK proto-oncogene, adaptor protein)
- CRYBB2 (crystallin beta B2)
- CRYGC (crystallin gamma C)
- CSTA (cystatin A)
- CSTB (cystatin B)
- DOCK6 (dedicator of cytokinesis 6)
- DYNLL1 (dynein light chain LC8-type 1)
- MIR21 (microRNA 21)
- MIR31 (microRNA 31)
- PRNP (prion protein (Kanno blood group))
- SOD1 (superoxide dismutase 1)
- TIAM1 (TIAM Rac1 associated GEF 1)
- TNF (tumor necrosis factor)

Gene list: guanidine
An aminocarboxamidine, the parent compound of the guanidines. (Chemical Entities of Biological Interest Ontology, CHEBI_42820)
